Organism: Homo sapiens
Source: Enrichr library Virus-Host PPI P-HIPSTer 2020
Set type: human proteins that interact, or are predicted to interact, with a virus or viral protein
Resource: http://phipster.org/

Genes (22):
SQSTM1 SUMO1 EZR PFAS EGFR ELAVL1 UBD UBC VCAM1 ESR1 FN1 SMAD3 VARS1 BRCA1 STAT3 SRC ARHGEF4 STAT1 SUMO2 RAD23B GRB2 MSN

Gene set: Human papillomavirus 146 transforming protein (gene: E7)
